# normal protein degradation during nitrogen starvation

Organism: Schizosaccharomyces pombe
Source: PomBase single-locus phenotype annotations

A cellular process phenotype in which protein degradation is normal (i.e. indistinguishable from wild type) when the cell is subject to nitrogen starvation. Protein degradation, also known as protein catabolism, is any metabolic process that results in the destruction of the native, active configuration of a protein, with or without the hydrolysis of peptide bonds.

Genes whose perturbation gives this phenotype (7):
- cdr2 (serine/threonine protein kinase Cdr2): cdr2delta (deletion, Western blot assay) PMID:9843577
- cgs1 (cAMP-dependent protein kinase regulatory subunit Cgs1): cgs1delta (deletion, Substance quantification) PMID:16550352
- pqr1 (ubiquitin-protein ligase E3): pqr1delta (deletion, Western blot assay) PMID:34147496
- SPOM_SPCC70.04C (uncharacterized protein): npr1delta (deletion, Western blot assay) PMID:41917004
- tor1 (TORC2 serine/threonine protein kinase Tor1): tor1delta (deletion, Substance quantification) PMID:16550352
- vtc2 (polyphosphate synthetase): vtc2delta (deletion, Western blot assay) PMID:34147496
- vtc4 (transporter chaperone complex subunit vtc4): vtc4delta (deletion, Western blot assay) PMID:34147496

Identifier: FYPO:0002801
Synonyms: normal protein breakdown during nitrogen starvation; normal protein catabolic process during nitrogen starvation; normal protein catabolism during nitrogen starvation; normal protein degradation during nitrogen depletion; normal protein degradation during nitrogen deprivation
Parent terms: is a normal protein degradation
